# phosphomethylpyrimidine kinase activity

Organism: Saccharomyces cerevisiae S288C
Source: Gene Ontology annotations
Aspect: molecular function
Evidence codes: EXP inferred from experiment; IBA biological aspect of ancestor; IDA direct assay; IEA electronic annotation; IGI genetic interaction; RCA reviewed computational analysis

Catalysis of the reaction: ATP + 4-amino-2-methyl-5-phosphomethylpyrimidine = ADP + 4-amino-2-methyl-5-diphosphomethylpyrimidine.

Genes annotated directly (3):
- THI20 (trifunctional hydroxymethylpyrimidine kinase/phosphomethylpyrimidine kinase/thiaminase): enables, IGI with UniProtKB:P76422 PMID:10383756; IDA PMID:15614489; IGI with UniProtKB:P30136 PMID:15614489; IGI with UniProtKB:P40191 PMID:15614489; 5 more
- THI21 (bifunctional hydroxymethylpyrimidine kinase/phosphomethylpyrimidine kinase): enables, IGI with UniProtKB:P76422 PMID:10383756; IDA PMID:15614489; IGI with UniProtKB:P30136 PMID:15614489; IGI with UniProtKB:P40191 PMID:15614489; 4 more
- THI22 (putative phosphomethylpyrimidine kinase): enables, IEA; IBA

Identifier: GO:0008972
Parent terms: is a kinase activity; is a phosphotransferase activity, phosphate group as acceptor
